Gene set: RBM6
Species: Homo sapiens
Database: Enrichr library Enrichr Submissions TF-Gene Coocurrence
Set type: genes that most often occur with a transcription factor in gene lists submitted by users
Resource: http://amp.pharm.mssm.edu/Enrichr

Genes (299):
ACIN1, ACTB, ADD3, AFF4, AHCTF1, AHNAK, AHSA2P, AKAP13, AKAP8L, AKAP9, ANKHD1, ANKRD10, ANKRD11, ANKRD12, ANKRD17, APP, ARGLU1, ARID1A, ARID4B, ASH1L, ATF7IP, ATM, ATRX, ATXN2, ATXN2L,
AURKB, BAZ1B, BAZ2B, BCLAF1, BHLHE40, BIRC6, BPTF, BRWD1, CALD1, CANX, CCAR1, CCNL1, CCNL2, CD44, CELF2, CELSR1, CFLAR, CHD1, CHD2, CHD4, CHD6, CHD7, CHD9, CIRBP, CLK4,
CLTC, COLEC11, CREB1, CREBBP, CSDE1, CTDSP2, CUX1, DDIT4, DDOST, DDR2, DDX17, DDX21, DDX3X, DDX5, DHX15, DIDO1, DMTF1, DNMT1, DPYSL2, DST, DUSP1, DYNC1H1, EEF1A1, EEF2, EFNA2,
EGR1, EIF3A, EIF4A2, EIF4B, EIF4G1, EIF4G3, EP400, EPRS1, ERBIN, EWSR1, FANCA, FIP1L1, FLNB, FNBP4, FOS, FOXP1, FUBP1, FUS, FYN, GIGYF2, GNAS, GOLGA4, GPATCH8, GPI, HECTD1,
HIF1A, HNRNPA1, HNRNPA2B1, HNRNPA3, HNRNPC, HNRNPD, HNRNPDL, HNRNPH1, HNRNPH3, HNRNPK, HNRNPM, HNRNPR, HNRNPU, HOOK1, HOOK2, HOOK3, HP1BP3, HSP90AA1, HSP90AB1, HSPA8, HUWE1, ILF3, IQGAP1, ITM2C, JMJD1C,
JUN, KAT6A, KDM2A, KIF1B, KMT2A, KMT2C, KMT2E, KTN1, LCOR, LENG8, LPP, LRIG1, LRRFIP1, LUC7L, LUC7L3, MACF1, MALAT1, MAP4K4, MAT2A, MATR3, MBNL1, MDM4, MGA, MRPS12, MRPS7,
MTDH, MTF2, MYCBP2, MYH9, N4BP2L2, NASP, NCOA3, NCOR1, NCOR2, NFAT5, NIPBL, NISCH, NKTR, NLRP6, NOP58, NPM1, NR3C1, NUCKS1, NUCLEOLIN, NUMA1, NXF1, OGA, OGT, PABPC1, PAPOLA,
PBRM1, PCBP2, PCM1, PDPK1, PDS5A, PHF3, PHIP, PICALM, PIGU, PKN1, PNISR, PNN, POGZ, POLR1G, PPP1CB, PPP1R12A, PPP6R3, PRKCSH, PRNP, PRP4K, PRPF38B, PRRC2B, PRRC2C, PTK2, PTPN12,
PUM1, PUM2, PXDN, RANBP2, RBBP6, RBM25, RBM26, RBM33, RBM39, RBM5, RERE, RIF1, ROCK1, ROCK2, RPS24, RSF1, RSRC2, RTN4, SAFB, SAFB2, SCAF11, SENP6, SERBP1, SETD2, SETD5,
SF1, SF3B1, SFPQ, SLC38A2, SLTM, SMARCA4, SMARCC1, SMC4, SMG1, SNRNP70, SON, SPAG9, SPEN, SPTAN1, SPTBN1, SQSTM1, SRCAP, SREK1, SRRM1, SRRM2, SRSF1, SRSF10, SRSF11, SRSF2, SRSF3,
SRSF5, SRSF6, SRSF7, STAT3, SUZ12, SYNCRIP, SYNE2, TAF15, TAOK1, TARDBP, TCERG1, TFRC, THOC2, THRAP3, TIA1, TNRC6A, TNRC6B, TOP1, TOP2A, TOP2B, TPR, TRA2A, TRA2B, TRAF3, TRIM33,
TRIP12, TTC14, TXNIP, U2SURP, UBAP2L, UBR5, USP34, UTRN, VIM, VPS13C, WAC, WNK1, WSB1, XPO1, XRN1, YTHDC1, ZBTB20, ZFC3H1, ZFP36L1, ZFR, ZMYM2, ZMYND8, ZNF292, ZNF638
